microRNA set: neurotrophin receptor activity (GO:0005030)
Species: Homo sapiens
Database: miEAA, GO Annotations indirect mature

microRNAs (22):
- hsa-miR-125a-5p
- hsa-miR-125b-5p
- hsa-miR-1277-5p
- hsa-miR-128-3p
- hsa-miR-151a-3p
- hsa-miR-185-5p
- hsa-miR-190a-3p
- hsa-miR-192-3p
- hsa-miR-198
- hsa-miR-330-3p
- hsa-miR-345-5p
- hsa-miR-384
- hsa-miR-410-3p
- hsa-miR-4776-3p
- hsa-miR-485-3p
- hsa-miR-5011-5p
- hsa-miR-509-3p
- hsa-miR-615-3p
- hsa-miR-617
- hsa-miR-625-5p
- hsa-miR-765
- hsa-miR-9-5p
